Organism: Homo sapiens
Source: ChEA3 tissue library, brain
Content: genes co-expressed with the factor in samples of this tissue

Co-expressed genes (300):
ANXA11, ITPR3, PIEZO1, EHBP1L1, FURIN, LY6E, IRAK1, TGM2, ADAM15, INF2, TCIRG1, KRT7, ACTN4, NIBAN2, S100A11, EHD2, EPS8L2, FXYD5, PEAR1, ENG, CTSZ, TICAM1, PKP3, PERM1, MAFK,
SQOR, TGFB1, TINAGL1, ACADVL, CAPN2, GPRC5A, PPL, PKM, RPS6KA4, EPAS1, CTAGE8, CAPN1, S100A16, MYOF, CPNE7, TAGLN2, CAVIN1, PLEC, PPP6R1, ITGA3, ITGA5, FLNB, MYO1C, TGFBR2, SBNO2,
STXBP2, MVP, RARG, RRBP1, GIPC1, COL7A1, BCAM, EFHD2, SMTN, GJD3, SLC4A2, ARHGEF1, NBEAL2, ZBTB7B, TBX3, BHLHE40, SACK1H, PPAN-P2RY11, SSH3, CYBA, FMNL1, RHOD, OGFR, ANO9, PNPLA6,
GRN, ALDOA, NPLOC4, AL589743.1, PFKP, ECE1, PLP2, DNASE1L1, PRKCSH, CGB7, BNC1, CTSD, TMEM54, MT1E, BSG, NCOR2, ST14, ARHGDIA, SYNPO, NBL1, AREG, TMBIM1, LAMB3, SHC1, CAPNS1,
PLXND1, KRT19, FLII, CALML6, HSPG2, PXN, SLC7A5, CLUH, ALS2CL, MYH9, PLOD3, TLN1, ADRA1B, ZYX, KRT80, COL16A1, IGFBP6, MT2A, LAMA5, P4HB, ASPH, JADE2, LAMB1, SDC4, MINK1,
COPZ2, C19orf33, TNS2, PERP, KIFC3, AHNAK, KRT8P18, HCG4P7, CTB-60B18.22, MBOAT7, CST6, ANKRD52, LOXL2, LASP1, ARPC1B, TOR4A, SPATA20, MYO1D, PLEKHG4, SFN, MGLL, SPINT1, RAVER1, FOSL2, INTS1,
LTBP3, BCL9L, SLCO2A1, CDC42EP1, LY6K, LIMK1, QSOX1, PDGFRB, G6PD, ARHGEF5, TMCO4, NID2, XXBAC-BPG246D15.9, ESYT2, NPAS2, CLPTM1, MYEOV, NACC1, PPP1R12C, ICAM1, CTSA, CLDN7, PVR, ACTN1, ATG2A,
RBBP8NL, RANGAP1, CEP170B, SRGN, PLEKHN1, CAPG, DENND3, DGKZ, ARFGAP1, STX1A, SLC9A1, MICAL2, SYMPK, AP2M1, ECM1, AP1G2, GAS2L1, NOXA1, FKBP1A, PITPNM2, TPD52L2, MELTF, SH2D4A, PARVB, RAB1B,
MROH1, RRAS, CC2D1A, DCN, RAC2, LMF2, ANXA3, RIN3, KCNN4, TMEM259, SCAF1, KRT18, TBX18, FOSL1, NTN4, PACS1, ADAMTSL4, P2RY2, CD68, HDAC10, KDF1, RUSF1, S100A6, IGFBP4, MAN2B2,
BHLHA15, SPSB1, ADGRA2, TM4SF1, TBC1D2B, RAB3IL1, MYL9, SQSTM1, EML3, ETS1, CCN4, DPP7, ADGRE5, RUNX3, TJP2, NOMO2, MFGE8, ICAM5, CAVIN3, GRK2, LGALS1, ITPKA, ISY1-RAB43, FKBP8, SLC16A3,
EGFL7, CAV1, ANKRD24, JCAD, EPSTI1, TIE1, JAG2, CARD11, CTSL, CABP1, TPCN1, ADGRG6, EIF3C, PLOD2, STOM, FBN1, KCNIP3, NFKB2, ANGPTL4, NHERF2, ARHGEF34P, TESPA1, PCOLCE, MST1R, SSC5D,
GBF1, FHOD1, EXTL1, LRRC32, NGEF, ANPEP, KCNH3, KRT8, ISLR, SH3PXD2A, FLI1, CREB3L1, CPZ, TAP2, GJB3, NFE2L1, MT1L, SLC6A6, LAMC2, VIPR1, HEXB, P4HA2, GATA2, MEF2D, COL3A1

Transcription factor: STAT6 (signal transducer and activator of transcription 6)
